# retrograde cargo receptor complex, Golgi to ER

Organism: Macaca mulatta
Source: Gene Ontology annotations
Aspect: cellular component
Evidence codes: IEA electronic annotation

Cargo receptor complex that recognizes, binds and returns endoplasmic reticulum (ER) resident proteins that have trafficked to Golgi compartments. Targets proteins lacking the HDEL motif recognised by COPI-coated vesicles.

Genes annotated directly (2):
- ERGIC2 (ERGIC and golgi 2): part of, IEA
- ERGIC3 (ERGIC and golgi 3): part of, IEA

Identifier: GO:0061852
Synonyms: retrograde cargo receptor complex, Golgi to endoplasmic reticulum; retrograde receptor complex, Golgi to endoplasmic reticulum; retrograde receptor complex, Golgi to ER
Parent terms: is a cargo receptor complex
